Organism: Drosophila melanogaster
Source: Alliance of Genome Resources disease annotations
Evidence codes: IEA electronic annotation

Associated genes (3):
- alpha-Cat (alpha Catenin): implicated via orthology, IEA based on CTNNA3 (Hsa)
- hh (hedgehog): marker via orthology, IEA based on Shh (Rno)
- ci (cubitus interruptus): marker via orthology, IEA based on Gli2 (Rno)

Disease: esophageal atresia/tracheoesophageal fistula
A gastrointestinal system disease that is characterized by abnormal development of the esophagus and trachea where the upper esophagus does not connect (atresia) to the lower esophagus and stomach and may also include tracheoesophageal fistula where the esophagus and the trachea are abnormally connected which allows fluids from the esophagus to get into the airways and interfere with breathing.
Identifier: DOID:0080171
Synonyms: Ea-Tef; esophageal atresia and/or tracheoesophageal fistula; esophageal atresia with or without tracheoesophageal fistula; tracheoesophageal fistula with or without esohageal atresia
Parent terms: is a esophageal atresia; is a Tracheoesophageal Fistula
